GOBP_MEGAKARYOCYTE_DEVELOPMENT
Homo sapiens, MSigDB 2026.2.Hs, GO biological process

megakaryocyte development

Exact source: GO:0035855

Members (13):
FLNA GP1BA GP1BB GP5 GP9 KIT MED1 MPIG6B PIP4K2A SH2B3 THPO VPS33B ZNF385A
